# positive regulation of oxidative stress-induced cell death

Organism: Homo sapiens
Source: miEAA, miRPathDB GO Biological process mature

microRNAs (11):
- hsa-miR-182-5p
- hsa-miR-141-3p
- hsa-miR-92b-3p
- hsa-miR-29a-3p
- hsa-miR-378a-3p
- hsa-miR-223-3p
- hsa-miR-26a-5p
- hsa-miR-621
- hsa-miR-1179
- hsa-miR-29b-3p
- hsa-miR-21-5p
